cellular response to nitric oxide
Homo sapiens, Harmonizome dataset GO Biological Process Annotations 2023

Any process that results in a change in state or activity of a cell (in terms of movement, secretion, enzyme production, gene expression, etc.) as a result of a nitric oxide stimulus. (Gene Ontology, GO_0071732)

Link: http://amigo.geneontology.org/amigo/term/GO_0071732
Set type: biological process
Association: gene-biological process associations from curated gene annotations
Measurement: association by literature curation

Genes (8):
AQP1, CDK2, DPEP1, FOXO1, GUCY1B1, KCNC2, MMP3, MTR
